Organism: Homo sapiens
Source: Enrichr library Rummagene kinases
Set type: gene sets mined from supplementary tables of open-access papers
Resource: https://rummagene.com/

Genes (98):
ACAN, ACVR2A, ADAM33, AGFG2, AKAP9, ANGPT4, ANO4, APOB, AR, ASGR1, B4GALT6, C7, CD38, CERS4, COL7A1, CRISPLD2, CYP7B1, DAB1, DUSP1, DUSP2, DYNC1I1, EEF1A2, EFS, EGFL6, ENPP4,
ENPP5, EPHB3, EPHX2, FAM111A, FAM171A2, FRAS1, FZD3, GABRE, GADD45A, GLYCTK, GPM6B, GRB14, GSN, H1-3, HOPX, IGF2BP1, IGF2BP3, IGSF10, IL6, ITGA3, KCNAB1, KIT, KLHL31, LARP6, LEP,
LRRC4C, MAF, MICALL1, MTUS1, MX1, MX2, MYH2, N4BP2, NCKAP5, OLFML1, PABPN1, PCDH9, PCMTD2, PDE3A, POSTN, RARRES2, RNPEP, RUNX1T1, SCN3A, SCN9A, SCRN2, SCUBE3, SFRP2, SFRP4, SIPA1L1,
SLC7A2, SLCO4C1, SPATA13, SRGN, TBC1D1, TCF4, TERF1, TGFBR1, TLR3, TMED7, TMED7-TICAM2, TMEM119, TMEM168, TNFRSF10A, TNFRSF10B, TNFRSF10C, TNFRSF10D, TPM2, TSPO, TTC14, UTP20, ZNF704, ZRANB2

Gene set: PMC6308911-mmc1.xlsx-ENCODE IR IGH NGH-Unnamed 18 INSR
Study: PMC6308911
